Organism: Mus musculus
Source: miEAA, miRTarBase mature

microRNAs (9):
mmu-miR-139-5p, mmu-miR-3079-3p, mmu-miR-374b-5p, mmu-miR-3969, mmu-miR-466l-3p, mmu-miR-466m-3p, mmu-miR-466o-3p, mmu-miR-568, mmu-miR-703

microRNA set: Zfp11
